Gene list: RNA exonuclease activity
Species: Homo sapiens
Database: Harmonizome dataset GO Molecular Function Annotations 2025
Link: http://amigo.geneontology.org/amigo/term/GO:0004532
Set type: molecular function
Association: gene-molecular function associations from curated gene annotations
Measurement: association by literature curation

Genes (15):
- CNOT6 (CCR4-NOT transcription complex subunit 6)
- CNOT7 (CCR4-NOT transcription complex subunit 7)
- DCP2 (decapping mRNA 2)
- DCPS (decapping enzyme, scavenger)
- EXOSC1 (exosome component 1)
- EXOSC10 (exosome component 10)
- EXOSC2 (exosome component 2)
- EXOSC3 (exosome component 3)
- EXOSC4 (exosome component 4)
- EXOSC5 (exosome component 5)
- EXOSC6 (exosome component 6)
- EXOSC7 (exosome component 7)
- EXOSC8 (exosome component 8)
- EXOSC9 (exosome component 9)
- ZC3H12A (zinc finger CCCH-type containing 12A)
